Organism: Homo sapiens
Source: DisGeNET, all sources
Class: Laboratory Procedure

Score 0.1 to 0.3 (58):
MYRF TMEM258 DAGLA RUNX1 CNN3 DLG2 FEN1 FGF12 FTH1 GCKR IL5RA ITGA9 FADS1 FADS3 MYO5B PDE1C PNLIPRP2 RAB3IL1 TNXB BEST1 ALDH1A2 ZPR1 PKD2L1 PPT2 LIPG
FADS2 LPGAT1 AGPAT1 PDXDC1 CAMTA1 MYRF-AS1 ANGPTL4 PIGT RBFOX1 ELOVL2 HIF1AN AGPAT3 STIM2 ILKAP ZNF512 RPLP0P2 NTAN1 MYO3B SYT9 TMEM229B ZNF600 ABHD3 ALG14 SKA1 SYCP2L
LINC00347 SHISA9 ELOVL2-AS1 TLCD4-RWDD3 PPT2-EGFL8 LINC01483 LINC01519 SNHG22

Disease: Phospholipid measurement
UMLS: C0202177
